autophagosome-lysosome fusion
Homo sapiens, Gene Ontology annotations

The process in which autophagosomes, double-membraned vesicles containing cytoplasmic material, fuse with a vacuole (yeast) or lysosome (e.g. mammals and insects). In the case of yeast, inner membrane-bounded structures (autophagic bodies) appear in the vacuole. Fusion provides an acidic environment and digestive function to the interior of the autophagosome.

Identifier: GO:0061909
Synonyms: autophagosome-vacuole fusion
Parent terms: is a vesicle fusion; part of macroautophagy
Aspect: biological process
Evidence codes: IBA biological aspect of ancestor; IDA direct assay; IEA electronic annotation; IMP mutant phenotype; ISS sequence or structural similarity

Genes annotated directly (20):
- TOM1 (target of myb1 membrane trafficking protein): involved in, IMP PMID:23023224
- ATP13A2 (ATPase cation transporting 13A2): involved in, IMP PMID:30538141; IBA; IEA
- RAB2A (RAB2A, member RAS oncogene family): involved in, IDA PMID:37821429
- ARL8B (ARF like GTPase 8B): involved in, IMP PMID:28325809
- PIP4K2B (phosphatidylinositol-5-phosphate 4-kinase type 2 beta): involved in, ISS; IEA
- PIP4K2A (phosphatidylinositol-5-phosphate 4-kinase type 2 alpha): involved in, ISS; IEA
- STX17 (syntaxin 17): involved in, IDA PMID:37821429
- EPG5 (ectopic P-granules 5 autophagy tethering factor): involved in, IBA
- CLN3 (CLN3 lysosomal/endosomal transmembrane protein, battenin): involved in, ISS; IEA
- YKT6 (YKT6 vesicular SNARE protein): involved in, IBA
- PLEKHM1 (pleckstrin homology and RUN domain containing M1): involved in, IMP PMID:28325809
- VPS41 (VPS41 subunit of HOPS complex): involved in, IDA PMID:37821429
- VPS16 (VPS16 core subunit of CORVET and HOPS complexes): involved in, IDA PMID:37821429
- C9orf72 (C9orf72-SMCR8 complex subunit): involved in, IMP PMID:37821429
- VPS11 (VPS11 core subunit of CORVET and HOPS complexes): involved in, IDA PMID:37821429
- RAB39A (RAB39A, member RAS oncogene family): involved in, IMP PMID:37821429
- VPS39 (VPS39 subunit of HOPS complex): involved in, IDA PMID:33422265; IDA PMID:37821429
- VPS18 (VPS18 core subunit of CORVET and HOPS complexes): involved in, IDA PMID:37821429
- RUBCNL (rubicon like autophagy enhancer): involved in, IDA PMID:28306502; IBA
- VPS33A (VPS33A core subunit of CORVET and HOPS complexes): involved in, IDA PMID:37821429
